Organism: Homo sapiens
Source: Harmonizome dataset DisGeNET Gene-Disease Associations
Set type: disease
Association: gene-disease associations curated from genetic association studies
Measurement: genetic association by data aggregation from genome-wide association and other genetic association studies

Genes (76):
AGT, AKR1B1, ALB, APOA1, APOB, APOC3, APOL1, C3, C4A, CCL2, CD19, CFH, CXCL8, F3, F5, FCGR3A, FCGR3B, FOSL1, GAA, GAPDH, GDF15, HLA-A, HLA-B, HLA-C, HLA-DQA1,
HLA-DQA2, HLA-DQB1, HLA-DRB1, HLA-DRB3, HLA-DRB5, HPGDS, HPSE, IL10, IL13, IL4, IL6, INS, LTA, MBL2, MC1R, MTHFR, MUC3A, MYH9, NAT2, OGA, PLA2G12B, PLA2G1B, PLA2G2A, PLA2G6, PLA2R1,
PLAU, PLB1, PODXL, PPP3R1, PRAP1, RABEP2, RAPGEF5, RBM45, SERPINE1, SMN1, SMN2, SNRPN, SNURF, SOD2, SPP1, STMN1, TGFB1, THSD7A, TNF, TNFRSF1A, TRPC6, VEGFA, VIP, VTCN1, WT1,
YWHAZ

Set: Idiopathic Membranous Glomerulonephritis
Link: https://www.disgenet.org/browser/0/1/0/C0086445
